GMC 1-109
Homo sapiens, Probes & Drugs

Targets (6):
- CHRM1 (cholinergic receptor muscarinic 1): cellular pActivity 7.46
- DRD1 (dopamine receptor D1): biochemical pActivity 6.03
- HTR2A (5-hydroxytryptamine receptor 2A): biochemical pActivity 6.26
- HRH1 (histamine receptor H1): biochemical pActivity 6.14
- DRD2 (dopamine receptor D2): biochemical pActivity 5.09
- HTR2C (5-hydroxytryptamine receptor 2C): biochemical pActivity 6.21
